microRNA set: AKR1A1
Species: Homo sapiens
Database: miEAA, NPInter mature

microRNAs (49):
- hsa-miR-1226-3p
- hsa-miR-1233-3p
- hsa-miR-1236-3p
- hsa-miR-124-3p
- hsa-miR-1252-5p
- hsa-miR-1253
- hsa-miR-1260b
- hsa-miR-1266-5p
- hsa-miR-1288-3p
- hsa-miR-186-3p
- hsa-miR-188-3p
- hsa-miR-21-3p
- hsa-miR-22-3p
- hsa-miR-27a-3p
- hsa-miR-27b-3p
- hsa-miR-2909
- hsa-miR-3122
- hsa-miR-3127-5p
- hsa-miR-3166
- hsa-miR-3177-3p
- hsa-miR-3179
- hsa-miR-3180-3p
- hsa-miR-3189-3p
- hsa-miR-324-3p
- hsa-miR-338-3p
- hsa-miR-375-3p
- hsa-miR-4252
- hsa-miR-4260
- hsa-miR-4270
- hsa-miR-4320
- hsa-miR-4329
- hsa-miR-450b-3p
- hsa-miR-492
- hsa-miR-500a-3p
- hsa-miR-501-3p
- hsa-miR-515-3p
- hsa-miR-519e-3p
- hsa-miR-541-3p
- hsa-miR-555
- hsa-miR-558
- hsa-miR-564
- hsa-miR-581
- hsa-miR-612
- hsa-miR-623
- hsa-miR-764
- hsa-miR-874-3p
- hsa-miR-924
- hsa-miR-93-3p
- hsa-miR-942-5p
